Organism: Mus musculus
Source: Alliance of Genome Resources disease annotations
Evidence codes: TAS traceable author statement

Associated genes (1):
- Col6a1 (collagen, type VI, alpha 1): implicated, TAS (Col6a1<tm1Gmb>) PMID:9817932; TAS (Col6a1<tm1Gmb>) PMID:14625552

Further genes annotated to more specific terms (3):
Col12a1, Col6a2, Col6a3

Disease: Bethlem myopathy
A congenital muscular dystrophy that is characterized by myopathy and joint contractures that progresses slowly.
Identifier: DOID:0050663
Synonyms: benign congenital muscular dystrophy; Benign Congenital Myopathy with Contractures
Parent terms: is a Contracture; is a Collagen VI-related Myopathy
Child terms with annotated genes: Bethlem myopathy 1A (2); Bethlem myopathy 1B (1); Bethlem myopathy 1C (1); Bethlem myopathy 2 (1)
